Nodular Lymphocyte Predominant Hodgkin Lymphoma
Homo sapiens, Harmonizome dataset DisGeNET Gene-Disease Associations

Link: https://www.disgenet.org/browser/0/1/0/C1334968
Set type: disease
Association: gene-disease associations curated from genetic association studies
Measurement: genetic association by data aggregation from genome-wide association and other genetic association studies

Genes (50):
- AICDA (activation induced cytidine deaminase)
- B3GAT1 (beta-1,3-glucuronyltransferase 1)
- BCL6 (BCL6 transcription repressor)
- BORCS8-MEF2B (BORCS8-MEF2B readthrough)
- CCND1 (cyclin D1)
- CD274 (CD274 molecule)
- CD58 (CD58 molecule)
- CFLAR (CASP8 and FADD like apoptosis regulator)
- CSF3 (colony stimulating factor 3)
- DUSP2 (dual specificity phosphatase 2)
- EPHB2 (EPH receptor B2)
- EZH2 (enhancer of zeste 2 polycomb repressive complex 2 subunit)
- FCGR2A (Fc gamma receptor IIa)
- FCGR2B (Fc gamma receptor IIb)
- FCGR2C (Fc gamma receptor IIc (gene/pseudogene))
- GATA3 (GATA binding protein 3)
- GSTP1 (glutathione S-transferase pi 1)
- ICAM1 (intercellular adhesion molecule 1)
- ICAM3 (intercellular adhesion molecule 3)
- IFNA2 (interferon alpha 2)
- IGH (immunoglobulin heavy locus)
- IL2 (interleukin 2)
- IL4 (interleukin 4)
- JAK2 (Janus kinase 2)
- JCHAIN (joining chain of multimeric IgA and IgM)
- JUNB (JunB proto-oncogene, AP-1 transcription factor subunit)
- KLHDC8B (kelch domain containing 8B)
- KRT20 (keratin 20)
- MAPK1 (mitogen-activated protein kinase 1)
- MEF2B (myocyte enhancer factor 2B)
- MME (membrane metalloendopeptidase)
- MS4A1 (membrane spanning 4-domains A1)
- MTHFD2 (methylenetetrahydrofolate dehydrogenase (NADP+ dependent) 2, methenyltetrahydrofolate cyclohydrolase)
- MYC (MYC proto-oncogene, bHLH transcription factor)
- NFKBIA (NFKB inhibitor alpha)
- NOS1 (nitric oxide synthase 1)
- NOS2 (nitric oxide synthase 2)
- NPAT (nuclear protein, coactivator of histone transcription)
- PAX5 (paired box 5)
- POU2F2 (POU class 2 homeobox 2)
- PTPN1 (protein tyrosine phosphatase non-receptor type 1)
- REL (REL proto-oncogene, NF-kB subunit)
- SCT (secretin)
- SGK1 (serum/glucocorticoid regulated kinase 1)
- SLC22A2 (solute carrier family 22 member 2)
- SOX11 (SRY-box transcription factor 11)
- STAT3 (signal transducer and activator of transcription 3)
- TNFAIP3 (TNF alpha induced protein 3)
- TNFRSF8 (TNF receptor superfamily member 8)
- UGT1A1 (UDP glucuronosyltransferase family 1 member A1)
